GO term: HLA-E specific inhibitory MHC class Ib receptor activity
Species: Sus scrofa
Database: Gene Ontology annotations
Description: Combining with a MHC class Ib molecule of the HLA-A subclass to mediate signaling that inhibits activation of a lymphocyte.
Identifier: GO:0062082
Parent terms: is a inhibitory MHC class Ib receptor activity
Aspect: molecular function
Evidence codes: IBA biological aspect of ancestor; IEA electronic annotation

Genes annotated directly (1):
- KLRD1 (killer cell lectin like receptor D1): enables, IBA; IEA
